Organism: Homo sapiens
Source: Probes & Drugs

Targets (7):
- IMPA1 (inositol monophosphatase 1): biochemical pActivity 4.97
- TDP1 (tyrosyl-DNA phosphodiesterase 1): biochemical pActivity 4.35
- RECQL (RecQ like helicase): biochemical pActivity 4.4
- CYP3A4 (cytochrome P450 family 3 subfamily A member 4): biochemical pActivity 4.8
- KDM4E (lysine demethylase 4E): biochemical pActivity 4.6
- FFP: biochemical pActivity 4.05
- ALDH1A1 (aldehyde dehydrogenase 1 family member A1): biochemical pActivity 4.45

Compound: WAY-335039
